Organism: Homo sapiens
Source: Rat Genome Database disease ontology annotations
Evidence codes: IAGP association of genotype and phenotype

Genes annotated directly (1):
- MYL4 (myosin light chain 4): IAGP from ClinVar; IAGP from OMIM; IAGP from ClinVar PMID:16199547; 4 more

Disease: familial atrial fibrillation 18
A familial atrial fibrillation that has material basis in mutation in the MYL4 gene on chromosome 17q21.32.
Identifier: DOID:0061384
Synonyms: ATFB18; MYL4-related condition
Parent terms: is a familial atrial fibrillation; is a autosomal dominant disease
